Organism: Mus musculus
Source: MSigDB 2026.2.Mm, Mammalian Phenotype Ontology

Members (8):
Ski Ano5 Gja1 Ank Fam20c Tmem53 Slc29a1 Slc26a2

Set: MP_HYPEROSTOSIS
excessive growth or abnormal thickening of bone tissue; it may lead to exostosis
Exact source: MP:0030222
